Organism: Rattus norvegicus
Source: Rat Genome Database disease ontology annotations
Evidence codes: IAGP association of genotype and phenotype; ISO sequence orthology

Genes annotated directly (1):
- Phka2 (phosphorylase kinase regulatory subunit alpha 2): IAGP PMID:28283841; IAGP PMID:28627441; IAGP PMID:8733134; 2 more

Disease: glycogen storage disease IXa1
A glycogen storage disease IX characterized by hepatomegaly, growth retardation, elevation of glutamate-pyruvate transaminase and glutamate-oxaloacetate transaminase, hypercholesterolemia, hypertriglyceridemia, and fasting hyperketosis, but symptoms gradually disappear with age, that has material basis in X-linked inheritance of mutation in the PHKA2 gene on chromosome Xp22.
Identifier: DOID:0111042
Synonyms: glycogenosis type 9A; glycogenosis type IXa; glycogen storage disease type 9A; glycogen storage disease type IXa; GSD9A; GSD type 9A
Parent terms: is a glycogen storage disease IX; is a X-linked recessive disease
